Organism: Homo sapiens
Source: GenCC gene-disease validity submissions

Genes (2):
- AMER1 (APC membrane recruitment protein 1): definitive (x-linked, ClinGen) PMID:19079258 PMID:20209645; strong (x-linked, Genomics England PanelApp); definitive (x-linked, Illumina) PMID:8723089 PMID:9327263; strong (x-linked, Labcorp Genetics (formerly Invitae)) PMID:19079258 PMID:20209645; 3 more
- CTNNB1 (catenin beta 1): supportive (x-linked, Orphanet) PMID:38173341

Disease: osteopathia striata with cranial sclerosis
Identifier: MONDO:0010310
